Organism: Homo sapiens
Source: miEAA, miRPathDB GO Biological process mature

microRNAs (2):
hsa-miR-155-5p hsa-miR-138-5p

microRNA set: positive regulation of macrophage derived foam cell differentiation
